Disease: renal Wilms' tumor
Species: Caenorhabditis elegans
Database: Alliance of Genome Resources disease annotations
Identifier: DOID:5176
Synonyms: kidney Wilms tumor; nonanaplastic renal Wilm's tumor; nonanaplastic renal Wilm's tumour; nonanaplastic renal Wilms tumor; renal Wilms' tumour
Parent terms: is a nephroblastoma
Evidence codes: IEA electronic annotation

Associated genes (7):
- ceh-33 (Homeobox protein ceh-33): implicated via orthology, IEA based on SIX2 (Hsa)
- ceh-34 (Homeobox protein ceh-34): implicated via orthology, IEA based on SIX2 (Hsa)
- egl-38 (Paired box protein 5 homolog): implicated via orthology, IEA based on PAX2 (Hsa)
- mes-2 (Histone-lysine N-methyltransferase mes-2): implicated via orthology, IEA based on EZH2 (Hsa)
- pax-2 (Paired box protein 2 homolog): implicated via orthology, IEA based on PAX2 (Hsa)
- R151.1 (Protein kinase domain-containing protein): implicated via orthology, IEA based on TEK (Hsa)
- sem-4 (Spalt-like protein sem-4): implicated via orthology, IEA based on SALL1 (Hsa)
